Organism: Homo sapiens
Source: miEAA, NPInter mature

microRNAs (13):
- hsa-miR-219a-5p
- hsa-miR-4782-5p
- hsa-miR-106a-3p
- hsa-miR-429
- hsa-miR-493-5p
- hsa-miR-200c-3p
- hsa-miR-200b-5p
- hsa-miR-186-3p
- hsa-miR-7-2-3p
- hsa-miR-152-3p
- hsa-miR-3129-5p
- hsa-miR-214-5p
- hsa-miR-758-3p

microRNA set: RP1-151F17.1
